# lipopolysaccharide transport

Organism: Escherichia coli K-12
Source: Gene Ontology annotations
Aspect: biological process
Evidence codes: EXP inferred from experiment; IBA biological aspect of ancestor; IDA direct assay; IEA electronic annotation; IMP mutant phenotype; NAS non-traceable author statement

The directed movement of lipopolysaccharides into, out of or within a cell, or between cells, by means of some agent such as a transporter or pore. A lipopolysaccharide is any of a group of related, structurally complex components of the outer membrane of Gram-negative bacteria. Lipopolysaccharides consist three covalently linked regions, lipid A, core oligosaccharide, and an O side chain. Lipid A is responsible for the toxicity of the lipopolysaccharide.

Genes annotated directly (9):
- lptB (lipopolysaccharide transport system ATP binding protein LptB): acts upstream of or within, IMP PMID:17056748; IMP PMID:24639492 | involved in, IDA PMID:19500581
- msbA (ATP-binding lipopolysaccharide transport protein): acts upstream of or within, IMP PMID:11278265; EXP PMID:8809774; EXP PMID:9675204 | involved in, IMP PMID:11278265
- yhjD (putative transporter YhjD): acts upstream of or within, EXP PMID:22125496; IMP PMID:22125496 | involved in, IBA
- lptC (lipopolysaccharide transport system protein LptC): involved in, IMP PMID:18424520; IEA; IBA
- lptG (lipopolysaccharide transport system protein LptG): acts upstream of or within, IMP PMID:18375759 | involved in, IDA PMID:19500581; IBA
- lptA (lipopolysaccharide transport system protein LptA): acts upstream of or within, IMP PMID:17056748 | involved in, IEA; IBA
- lptF (lipopolysaccharide transport system protein LptF): acts upstream of or within, IMP PMID:18375759 | involved in, IDA PMID:19500581; IBA
- lptD (lipopolysaccharide assembly protein LptD): involved in, NAS PMID:16861298; IEA
- lptE (lipopolysaccharide assembly protein LptE): involved in, IMP PMID:16861298; NAS PMID:16861298; IBA

Complexes and other annotated entities (3):
- lptBFG LPS ABC transporter complex: involved in, IDA PMID:19500581
- LptDE outer membrane translocon complex: involved in, NAS PMID:16861298
- MsbA transporter complex: involved in, IMP PMID:11278265

Identifier: GO:0015920
Synonyms: LPS transport
Parent terms: is a lipid transport; is a carbohydrate derivative transport
